# import into nucleus

Organism: Drosophila melanogaster
Source: Gene Ontology annotations
Aspect: biological process
Evidence codes: NAS non-traceable author statement

The directed movement of substances into the nucleus.

Genes annotated directly (3):
- cdm (cadmus): involved in, NAS PMID:20122403
- mago (mago nashi): involved in, NAS PMID:20122403
- tsu (tsunagi): involved in, NAS PMID:20122403

Complexes and other annotated entities (1):
- cdm-mago-Y14 complex: involved in, NAS PMID:20122403

Further genes annotated to more specific terms (47):
- alphaKap4 (alpha Karyopherin-4)
- Apl (Apollo)
- Arts (Artemis)
- CG10286 (uncharacterized protein)
- CG10950 (uncharacterized protein)
- CG13926 (uncharacterized protein)
- CG14712 (uncharacterized protein)
- CG43711 (uncharacterized protein)
- CG8219 (uncharacterized protein)
- Fs(2)Ket (Female sterile (2) Ketel)
- Gp210 (Glycoprotein 210 kDa)
- Impbeta11 (Importin beta11)
- Ipo9 (Importin 9)
- Kap-alpha1 (karyopherin alpha1)
- Kap-alpha3 (karyopherin alpha3)
- Karybeta3 (Karyopherin beta 3)
- mbo (members only)
- Mgtor (Megator)
- msk (moleskin)
- Ntf-2 (Nuclear transport factor-2)
- Ntf-2r (Nuclear transport factor-2-related)
- Nup107 (Nucleoporin 107kD)
- Nup133 (Nucleoporin 133kD)
- Nup153 (Nucleoporin 153kD)
- Nup154 (Nucleoporin 154kD)
- Nup160 (Nucleoporin 160kD)
- Nup188 (Nucleoporin 188kDa)
- Nup205 (Nucleoporin 205kD)
- Nup214 (Nucleoporin 214kD)
- Nup35 (Nucleoporin 35kDa)
- Nup358 (Nucleoporin 358kD)
- Nup50 (Nucleoporin 50kD)
- Nup54 (Nucleoporin 54kD)
- Nup62 (Nucleoporin 62kD)
- Nup75 (Nucleoporin 75kD)
- Nup93-1 (Nucleoporin 93kD-1)
- Nup93-2 (Nucleoporin 93kD-2)
- Nup98-96 (Nucleoporin 98-96kD)
- Pen (Pendulin)
- Ran (Ran)
- Ran-like (Ran-like)
- Rcc1 (Regulator of chromosome condensation 1)
- Ripalpha (RPA-interacting protein alpha)
- Sec13 (Secretory 13)
- Snup (Snurportin)
- Tnpo (Transportin)
- Tnpo-SR (Transportin-Serine/Arginine rich)

Identifier: GO:0051170
Synonyms: nuclear import; nuclear translocation
Parent terms: is a nucleocytoplasmic transport
Child terms with annotated genes: RNA import into nucleus (1); protein import into nucleus (47)
